Organism: Xenopus laevis
Source: Alliance of Genome Resources disease annotations
Evidence codes: IEA electronic annotation

Associated genes (2):
- arhgap19.S (Rho GTPase activating protein 19 S homeolog): implicated via orthology, IEA based on ARHGAP19 (Hsa)
- arhgap19.L (Rho GTPase activating protein 19 L homeolog): implicated via orthology, IEA based on ARHGAP19 (Hsa)

Disease: Charcot-Marie-Tooth disease type 2KK
A Charcot-Marie-Tooth disease type 2 characterized by motor nerves in the lower limbs, leading to gait difficulties with foot drop, increased falls, muscle atrophy of the lower limbs, and areflexia that has material basis in homozygous mutation in the ARHGAP19 gene on chromosome 10q24.
Identifier: DOID:0061251
Synonyms: Charcot-Marie-Tooth disease, axonal, type 2KK; CMT2KK
Parent terms: is a Charcot-Marie-Tooth disease type 2; is a autosomal recessive disease
